Splat_399, allen brain
Homo sapiens, Human Reference Atlas ASCT+B tables

Located in: medulla oblongata
Organ: allen brain
References: Siletti, Kimberly et al. 2022. "Transcriptomic diversity of cell types across the adult human brain." bioRxiv. https://doi.org/10.1101/2022.10.12.511898; https://doi.org/10.1101/2022.10.12.511898

Gene markers (3):
- TFAP2B (transcription factor AP-2 beta)
- MEIS2 (Meis homeobox 2)
- RNF220 (ring finger protein 220)
